Structure: subesophageal nerve
Species: Drosophila melanogaster
Database: Alliance of Genome Resources curated wild-type expression
Description: Nerve that innervates the subesophageal ganglion.
Identifier: FBbt:00001976
Parent terms: is a nerve
Child terms with annotated genes: embryonic/larval maxillary nerve (2); adult pharyngeal nerve (3); accessory pharyngeal nerve (2); adult labial nerve (4); adult maxillary nerve (3); larval maxillary-labial nerve (2); adult labral nerve (1)

Genes expressed here (1):
- FMRFa (FMRFamide): (larval stage, in situ reporter) PMID:8439413

Further genes annotated to more specific terms (12):
- ChAT (Choline acetyltransferase)
- Ddc (Dopa decarboxylase)
- Eaat2 (Excitatory amino acid transporter 2)
- Gr2a (Gustatory receptor 2a)
- Gr43a (Gustatory receptor 43a)
- Gr64e (Gustatory receptor 64e)
- Gr66a (Gustatory receptor 66a)
- lilli (lilliputian)
- Lk (Leucokinin)
- Met (Methoprene-tolerant)
- NaCP60E (Na channel protein 60E)
- Or46a (Odorant receptor 46a)
